Organism: Rattus norvegicus
Source: miEAA, GO Annotations indirect mature

microRNAs (1):
- rno-miR-290

microRNA set: regulation of long-term synaptic potentiation (GO:1900271)
